# negative regulation of activated CD8-positive, alpha-beta T cell apoptotic process

Organism: Canis lupus familiaris
Source: Gene Ontology annotations
Aspect: biological process
Evidence codes: IEA electronic annotation

Any process that stops, prevents or reduces the frequency, rate or extent of activated CD8-positive, alpha-beta T cell apoptotic process.

Genes annotated directly (1):
- ST3GAL1 (ST3 beta-galactoside alpha-2,3-sialyltransferase 1): involved in, IEA

Identifier: GO:1905403
Synonyms: down regulation of activated CD8-positive, alpha-beta T cell apoptotic process; down regulation of activated CD8-positive, alpha-beta T lymphocyte apoptotic process; down regulation of activated CD8-positive, alpha-beta T-cell apoptotic process; down regulation of activated CD8-positive, alpha-beta T-lymphocyte apoptotic process; down-regulation of activated CD8-positive, alpha-beta T cell apoptotic process; down-regulation of activated CD8-positive, alpha-beta T lymphocyte apoptotic process
Parent terms: is a negative regulation of T cell apoptotic process; is a regulation of activated CD8-positive, alpha-beta T cell apoptotic process
Regulates: negatively regulates activated CD8-positive, alpha-beta T cell apoptotic process
